Disease: Absent inner and outer dynein arms
Species: Homo sapiens
Database: DisGeNET, all sources
UMLS: C4022986
Class: Finding

Score 0.1 to 0.3 (7):
- USP11 (ubiquitin specific peptidase 11)
- DNAAF11 (dynein axonemal assembly factor 11)
- ZMYND10 (zinc finger MYND-type containing 10)
- CFAP300 (cilia and flagella associated protein 300)
- DNAAF3 (dynein axonemal assembly factor 3)
- DNAAF19 (dynein axonemal assembly factor 19)
- FAM187A (family with sequence similarity 187 member A)
